Organism: Rattus norvegicus
Source: Gene Ontology annotations
Aspect: cellular component
Evidence codes: ISO sequence orthology

Genes annotated directly (2):
- Ramp3: part of, ISO
- Calcr: part of, ISO

GO term: amylin receptor complex 3
A G protein-coupled receptor complex that serves as a receptor for amylin polypeptide (AMY) and consists of a calcitonin receptor (CTR/CALCR) and a receptor activity-modifying protein (RAMP) 3. Amylin receptor complex 3 (AMY3) also serves as a receptor for the amyloid-beta complex. Ligand binding to AMY3 results in increased cytosolic calcium ion levels and in activation on multiple intracellular signaling pathways.
Identifier: GO:0150058
Synonyms: AMY3 complex
Parent terms: is a amylin receptor complex
